Relations of Homo sapiens SLC39A13 in MSigDB transcription factor motif sets, through Pathway Commons

SLC39A13 has its expression controlled by ATF6; BACH2; CEBPA; CEBPB; CEBPG; E4F1; ELF1; GABPA; GABPB2; JUN; MAZ; MEF2A; PAX6; POU1F1; POU2F1; TFCP2.